# ethanolamine-phosphate phospho-lyase activity

Organism: Gallus gallus
Source: Gene Ontology annotations
Aspect: molecular function
Evidence codes: IBA biological aspect of ancestor; IEA electronic annotation

Catalysis of the reaction: H2O + phosphoethanolamine = acetaldehyde + NH4 + phosphate.

Genes annotated directly (1):
- ETNPPL (ethanolamine-phosphate phospho-lyase): enables, IEA; IBA

Identifier: GO:0050459
Parent terms: is a carbon-oxygen lyase activity, acting on phosphates
